microRNA set: spermatid nucleus elongation (GO:0007290)
Species: Mus musculus
Database: miEAA, GO Annotations indirect mature

microRNAs (1):
mmu-miR-17-5p
